Gene list: PMC6402576-NIHMS1512664-supplement-Sup Table 8.xlsx-TM1 ASD NSCvsD4 UP-upregulated TM1 Genes ASD NSCvsD4 FDR Adjusted P 0 05
Species: Homo sapiens
Database: Enrichr library Rummagene signatures
Study: PMC6402576
Set type: gene sets mined from supplementary tables of open-access papers
Resource: https://rummagene.com/

Labelled up (70):
ADRA2A, AHNAK2, AMOTL2, ANK1, ATCAY, BHLHE23, BICDL1, CACNA1B, CALB2, CBFA2T2, CBFA2T3, CELF3, CFAP126, CFAP90, CHRNB4, CNTN2, CPLX2, DRAXIN, EYA2, FAM78B, FNDC5, FOXD3, FXYD7, GALNT14, GDAP1L1,
GRM2, HCRT, HECW1, HS3ST2, INSM1, KEL, KLHL35, LZTS1, MASP1, MDGA1, MYT1, NEUROG1, NHLH1, NTRK1, NTSR1, NUMBL, NXPH4, OLFM1, P2RX3, PDE2A, RAB6B, RAP1GAP2, RDH12, RUNDC3A, SCRT1,
SCRT2, SEZ6, SEZ6L2, SHD, SLC6A3, SMPD3, SPNS2, SPON2, SSTR2, ST8SIA5, SUSD6, SVOP, SYT17, SYT7, TLE1, TLE2, TMEM163, TP53INP2, UBE2QL1, XKR7
